Gene set: tetracycline CTD 00006851
Species: Homo sapiens
Database: Enrichr library DSigDB
Set type: genes related to a drug: targets, kinase assay hits, perturbation signatures and literature links
Resource: http://tanlab.ucdenver.edu/DSigDB/DSigDBv1.0/

Genes (46):
CYP2C9, PRNP, GSTM3, PLA2G7, GSTP1, SLC22A6, AP1S1, SOD1, F2RL1, ABCC4, PABPC1, WIPI1, ASNS, PPP1CA, SLC22A7, TAGLN, ESR2, MMP8, ESR1, HSP90AA1, NUPR1, CYP1A2, MCL1, CYP3A4, SERPINA3,
CYP2D6, BAZ2B, GSTO1, MMP13, EIF4H, POLB, DEPP1, IL1B, CYP2C19, INHBE, BCL2L1, PTPN7, GRK2, TOP2A, EHMT2, HSP90AB1, MMP2, FNDC4, MMP3, SLC22A8, SLC22A9
